Set: S-Adenosylmethionine
Species: Homo sapiens
Database: Enrichr library Metabolomics Workbench Metabolites 2022
Set type: enzymes and proteins linked to a metabolite
Resource: https://www.metabolomicsworkbench.org/

Genes (50):
- ASMT (acetylserotonin O-methyltransferase)
- CARM1 (coactivator associated arginine methyltransferase 1)
- COMT (catechol-O-methyltransferase)
- COQ3 (coenzyme Q3, methyltransferase)
- COQ5 (coenzyme Q5, methyltransferase)
- DNMT1 (DNA methyltransferase 1)
- DNMT3A (DNA methyltransferase 3 alpha)
- DNMT3B (DNA methyltransferase 3 beta)
- DPH1 (diphthamide biosynthesis 1)
- DPH5 (diphthamide biosynthesis 5)
- EHMT1 (euchromatic histone lysine methyltransferase 1)
- EHMT2 (euchromatic histone lysine methyltransferase 2)
- EZH2 (enhancer of zeste 2 polycomb repressive complex 2 subunit)
- GAMT (guanidinoacetate N-methyltransferase)
- GNMT (glycine N-methyltransferase)
- HNMT (histamine N-methyltransferase)
- INMT (indolethylamine N-methyltransferase)
- KMT2A (lysine methyltransferase 2A)
- KMT2B (lysine methyltransferase 2B)
- KMT2C (lysine methyltransferase 2C)
- KMT2D (lysine methyltransferase 2D)
- KMT2E (lysine methyltransferase 2E (inactive))
- MAT1A (methionine adenosyltransferase 1A)
- MAT2A (methionine adenosyltransferase 2A)
- MAT2B (methionine adenosyltransferase 2 non-catalytic beta subunit)
- METTL3 (methyltransferase 3, N6-adenosine-methyltransferase complex catalytic subunit)
- METTL6 (methyltransferase 6, tRNA N3-cytidine)
- NNMT (nicotinamide N-methyltransferase)
- NSD1 (nuclear receptor binding SET domain protein 1)
- PEMT (phosphatidylethanolamine N-methyltransferase)
- PNMT (phenylethanolamine N-methyltransferase)
- PRDM7 (PR/SET domain 7)
- PRDM9 (PR/SET domain 9)
- PRMT1 (protein arginine methyltransferase 1)
- PRMT3 (protein arginine methyltransferase 3)
- PRMT5 (protein arginine methyltransferase 5)
- PRMT6 (protein arginine methyltransferase 6)
- PRMT7 (protein arginine methyltransferase 7)
- RNMT (RNA guanine-7 methyltransferase)
- SETD1A (SET domain containing 1A, histone lysine methyltransferase)
- SETD1B (SET domain containing 1B, histone lysine methyltransferase)
- SETD2 (SET domain containing 2, histone lysine methyltransferase)
- SETD7 (SET domain containing 7, histone lysine methyltransferase)
- SETDB1 (SET domain bifurcated histone lysine methyltransferase 1)
- SETDB2 (SET domain bifurcated histone lysine methyltransferase 2)
- SMYD2 (SET and MYND domain containing 2)
- SMYD3 (SET and MYND domain containing 3)
- SUV39H1 (SUV39H1 histone lysine methyltransferase)
- SUV39H2 (SUV39H2 histone lysine methyltransferase)
- TPMT (thiopurine S-methyltransferase)
